GO term: aminoacyl-tRNA metabolism involved in translational fidelity
Species: Macaca mulatta
Database: Gene Ontology annotations
Description: Any process which detects an amino-acid acetylated tRNA is charged with the correct amino acid, or removes incorrect amino acids from a charged tRNA. This process can be performed by tRNA synthases, or by subsequent reactions after tRNA aminoacylation.
Identifier: GO:0106074
Parent terms: is a tRNA metabolic process; is a regulation of translational fidelity
Aspect: biological process
Evidence codes: IEA electronic annotation

Genes annotated directly: involved in, IEA (13):
AARS1, AARS2, DTD1, DTD2, F7G164, IARS1, IARS2, LARS1, LARS2, LOC712203, LOC718926, VARS1, VARS2
